Acyl chain remodelling of PG
Homo sapiens, Harmonizome dataset Reactome Pathways

Link: http://www.reactome.org/PathwayBrowser/#/R-HSA-1482925
Set type: pathway
Association: protein-pathway associations from curated pathways
Measurement: association by literature curation

Genes (17):
PLA2G4A, PLA2G4F, CRLS1, LPGAT1, PLA2G4B, PLA2G10, PLA2G2E, LPCAT1, PLA2G12A, PLA2G1B, PLA2G5, LPCAT4, PLA2G4D, PLA2G2D, PLA2G2A, PLA2G3, PLA2G2F
